Kinase: TNIK (TRAF2 and NCK interacting kinase)
Species: Homo sapiens
Database: KEA3, HIPPIE library
Content: binding partners from HIPPIE

Interacting proteins (133):
ACAT1, ACAT2, ACP1, ACTG1, ACTR2, AGTPBP1, AKAP9, ANK2, ANXA2, BCAP31, BUB3, CACYBP, CBR1, CEP63, CLU, CMPK1, CNKSR2, CNPY2, COPB2, CTNNB1, CYCS, DHCR7, DISC1, DPYSL2, DPYSL3,
DST, DSTN, DYNC1H1, ECHS1, EGFR, EIF3H, EIF3M, EMC1, ERO1A, EZR, FKBP3, FSCN1, GLRX3, GOLGA4, GOT1, GOT2, GSE1, GSN, HARS1, HNRNPA3, IKBKB, IL20RA, IMPDH2, KBTBD7, LAMP1,
LRRC59, LYAR, MACF1, MAP3K7, MAPK1, MRPL14, MRPS11, MRPS16, MTHFD1, MYL12A, MYT1L, NAA15, NANS, NCK1, NCK2, NCOR2, NEDD4, NEFM, NUDC, OTUB1, PAFAH1B1, PCBP1, PCBP3, PCMT1, PDCD5,
PDE4DIP, PICALM, PPIH, PPM1E, PPP1R13B, PPP2R1A, PRMT1, PRPSAP1, PSAT1, PSMA1, PSMA2, PSMC1, PSMD1, PSMD13, PSMD6, RANBP1, RAP2A, RCC1, RCC2, RPN2, RPS14, RRM1, RUVBL2, SARS1, SEPTIN4,
SET, SH3RF1, SLC9A1, SMARCE1, SNRPB2, SNX6, SOD2, SORD, SOS1, SPTBN1, SRGAP3, STK26, STRAP, SYNE1, TAB2, TBCA, TCF7L2, TEAD3, TFAM, TIAM2, TMEM17, TNIK, TNKS, TRAF2, TRAF6,
TRIM2, TRMT112, TUBB2A, TYMS, UBE2A, UCHL1, WWC1, XPO1
